learning
Mus musculus, Gene Ontology annotations

Any process in an organism in which a relatively long-lasting adaptive behavioral change occurs as the result of experience.

Identifier: GO:0007612
Parent terms: is a learning or memory
Child terms with annotated genes: associative learning (141); operant conditioning (7); nonassociative learning (13); motor learning (10); observational learning (10)
Aspect: biological process
Evidence codes: IBA biological aspect of ancestor; IDA direct assay; IEA electronic annotation; IGI genetic interaction; IMP mutant phenotype; ISO sequence orthology

Genes annotated directly (67):
- Aaas (achalasia, adrenocortical insufficiency, alacrimia): acts upstream of or within, IMP PMID:16479006
- Abl2 (ABL proto-oncogene 2, non-receptor tyrosine kinase): acts upstream of or within, IMP PMID:19805386
- Amph (amphiphysin): acts upstream of or within, IMP PMID:11879655
- Arf4 (ARF GTPase 4): acts upstream of or within, IMP PMID:23050017
- Atad1 (ATPase family, AAA domain containing 1): involved in, IMP PMID:21496646
- Atp1a3 (ATPase, Na+/K+ transporting, alpha 3 polypeptide): acts upstream of or within, IMP PMID:20850480
- Atp8a1 (ATPase phospholipid transporting 8A1): involved in, IMP PMID:22007859
- Atxn1 (ataxin 1): involved in, IMP PMID:28288114
- Atxn1l (ataxin 1-like): involved in, IMP PMID:28288114
- Bche (butyrylcholinesterase): involved in, ISO; IEA
- Chrnb2 (cholinergic receptor nicotinic beta 2 subunit): acts upstream of or within, IMP PMID:11044747 | involved in, ISO
- Chst10 (carbohydrate sulfotransferase 10): acts upstream of or within, IMP PMID:12213450
- Cic (capicua transcriptional repressor): involved in, IMP PMID:28288114
- Cntn2 (contactin 2): acts upstream of or within, IMP PMID:18760366
- Cntnap2 (contactin associated protein-like 2): involved in, IMP PMID:26273832; IBA; ISO
- Comt (catechol-O-methyltransferase): acts upstream of or within, IMP PMID:24639487 | involved in, ISO
- Ctnnd2 (catenin delta 2): acts upstream of or within, IMP PMID:15380068
- Drd1 (dopamine receptor D1): acts upstream of or within, IMP PMID:15684065 | involved in, IDA PMID:26590421
- Eif2ak4 (eukaryotic translation initiation factor 2 alpha kinase 4): involved in, IMP PMID:16121183
- Elavl4 (ELAV like RNA binding protein 4): acts upstream of or within, IMP PMID:24599466
- Ephb2 (Eph receptor B2): acts upstream of or within, IMP PMID:11754835
- Fgf13 (fibroblast growth factor 13): involved in, IMP PMID:22726441
- Gabrb3 (GABRB3, gamma-aminobutyric acid type A receptor subunit beta 3): acts upstream of or within, IMP PMID:22114279; IMP PMID:9763493
- Ghsr (growth hormone secretagogue receptor): involved in, IDA PMID:26590421
- Gmfb (glia maturation factor, beta): acts upstream of or within, IMP PMID:15451385
- Grin1 (glutamate receptor, ionotropic, NMDA1 (zeta 1)): acts upstream of or within, IMP PMID:17015831
- Grin2a (glutamate receptor, ionotropic, NMDA2A (epsilon 1)): acts upstream of or within, IMP PMID:11160454; IMP PMID:9427357
- Grin2b (glutamate receptor, ionotropic, NMDA2B (epsilon 2)): acts upstream of or within, IDA PMID:10485705; IMP PMID:16710293 | involved in, IEA
- Grm4 (glutamate receptor, metabotropic 4): acts upstream of or within, IMP PMID:8815915
- Grm5 (glutamate receptor, metabotropic 5): acts upstream of or within, IMP PMID:9185557 | involved in, IEA
- Htt (huntingtin): acts upstream of or within, IMP PMID:16624677
- Jph3 (junctophilin 3): acts upstream of or within, IGI with Jph4 PMID:17347645
- Jph4 (junctophilin 4): acts upstream of or within, IGI with Jph3 PMID:17347645
- Jun (Jun proto-oncogene, AP-1 transcription factor subunit): involved in, ISO; IEA
- Kcnq2 (potassium voltage-gated channel, subfamily Q, member 2): acts upstream of or within, IMP PMID:32239694
- Mecp2 (methyl CpG binding protein 2): acts upstream of or within, IMP PMID:16467389; IMP PMID:18321864
- Nfix (nuclear factor I/X): acts upstream of or within, IMP PMID:30081965; IMP PMID:30503862 | involved in, IMP PMID:23776487
- Npas4 (neuronal PAS domain protein 4): involved in, IMP PMID:22194569
- Nrxn1 (neurexin I): acts upstream of, IMP PMID:19822762 | involved in, IBA; IEA; ISO
- Nrxn2 (neurexin II): involved in, IBA
- Nrxn3 (neurexin III): involved in, IBA; ISO
- Ntrk2 (neurotrophic tyrosine kinase, receptor, type 2): involved in, IMP PMID:10571233
- Ntsr1 (neurotensin receptor 1): involved in, ISO; IEA
- Pak5 (p21 (RAC1) activated kinase 5): acts upstream of or within, IGI with Pak6 PMID:18675265; IGI with Pak6 PMID:23593460
- Pak6 (p21 (RAC1) activated kinase 6): acts upstream of or within, IGI with Pak5 PMID:18675265; IGI with Pak5 PMID:23593460
- Plcb1 (phospholipase C, beta 1): involved in, IEA
- Ppp1r9b (protein phosphatase 1, regulatory subunit 9B): involved in, IEA
- Prkar2b (protein kinase, cAMP dependent regulatory, type II beta): acts upstream of or within, IMP PMID:9570795
- Prkn (parkin RBR E3 ubiquitin protein ligase): acts upstream of or within, IMP PMID:12915482
- Ptn (pleiotrophin): acts upstream of or within, IMP PMID:12093164 | involved in, IMP PMID:25000129; IEA
- Reln (reelin): involved in, IMP PMID:21852430
- Rgs14 (regulator of G-protein signaling 14): involved in, IMP PMID:20837545; IEA
- Shank2 (SH3 and multiple ankyrin repeat domains 2): involved in, IMP PMID:22699620; IEA; ISO
- Shank3 (SH3 and multiple ankyrin repeat domains 3): involved in, IMP PMID:21558424; ISO
- Slc12a5 (solute carrier family 12, member 5): acts upstream of or within, IMP PMID:15813942
- Slc24a2 (solute carrier family 24 (sodium/potassium/calcium exchanger), member 2): acts upstream of or within, IMP PMID:16407245
- Slc8a2 (solute carrier family 8 (sodium/calcium exchanger), member 2): involved in, IMP PMID:12818181
- Slc8a3 (solute carrier family 8 (sodium/calcium exchanger), member 3): involved in, IMP PMID:21593315
- Sorcs3 (sortilin-related VPS10 domain containing receptor 3): acts upstream of or within, IMP PMID:24069373
- Synj1 (synaptojanin 1): acts upstream of or within, IMP PMID:18591654 | involved in, ISO
- Syt11 (synaptotagmin XI): involved in, IMP PMID:30808661
- Th (tyrosine hydroxylase): acts upstream of or within, IMP PMID:14684249
- Tlr2 (toll-like receptor 2): involved in, IGI with UniProtKB:P05067, UniProtKB:P49768 (occurs in brain) PMID:22198949
- Uba6 (ubiquitin-like modifier activating enzyme 6): acts upstream of or within, IMP PMID:23499007
- Vdac1 (voltage-dependent anion channel 1): acts upstream of or within, IMP PMID:11907043
- Vdac3 (voltage-dependent anion channel 3): acts upstream of or within, IMP PMID:11907043
- Ythdf1 (YTH N6-methyladenosine RNA binding protein 1): involved in, IMP PMID:30401835

Genes annotated directly: involved in, ISO (9):
App, Bdnf, Hrh3, Htr6, Nlgn3, Ptgs1, Ptgs2, Slc6a1, Stra6

Shown not to apply (1):
- Prkn : acts upstream of or within, IMP PMID:15684050

Further genes annotated to more specific terms (139):
Rapgef3, Pgrmc1, Foxb1, Gria2, Ctns, Ttc36, Kras, Nr3c1, Oprk1, Ap1s2, Creb1, Agt, Tuba1a, Pde1b, Cdk5, Adam2, Chrna7, Tpbg, Tacr2, Cntnap3, Srf, Meis2, Specc1, Gucy2d, Epm2a,
Chrd, Btg2, Taco1, Tsc1, Ppt1, Srcin1, Ghrl, Ccdc134, Nptn, Nog, Kalrn, Drd4, Ucn, Ift20, Cln3, Abcc8, Slc7a11, Gabra5, Dkk1, B4galt2, Ahr, Grm7, Glp1r, Pln, Idua,
Pianp, Cln8, Htr2a, Drd5, Dbh, Ndrg4, Pde8b, Tnr, Mup20, Ckap5, Itgb1, Tacr1, Tafa2, Mapk8ip2, Snap25, Zzef1, Fos, Lgmn, Csmd1, Asic1, Drd3, Oprl1, Nf1, Kmt2a, Nrgn,
Pak1, Hrh2, Shank1, D130043K22Rik, Slc1a1, Hmgcr, Map1a, Pias1, Tbr1, Hif1a, Lrrn4, Ric8a, Foxp2, Git1, Slc6a4, Adcy3, Ddhd2, Nptx2, C1ql1, Dgki, Gsk3b, Nps, Clstn2, Drd2, Clstn3,
Ube3a, Apbb1, Neurod2, Deaf1, Braf, Htr2c, Brsk1, Crh, Sigmar1, Neto1, Ppp1r1b, Crhr1, Cck, Synpo, Kit, Adgrb3, Gria1, Abl1, Rin1, Tac1, Nts, Sct, Rag1, Abca7, Mtor,
Dcdc2a, Sgk1, Tacr3, Adrb2, Adra1b, Cacna1c, Hrh1, Tanc1, Atp1a2, Syngap1, Gpr88, En1, Cacna1e, Cartpt
